Organism: Caenorhabditis elegans
Source: Gene Ontology annotations
Aspect: cellular component
Evidence codes: IBA biological aspect of ancestor; IDA direct assay; IEA electronic annotation

Genes annotated directly (2):
- kin-10: part of, IDA PMID:27881437; IEA; IBA
- kin-3: part of, IDA PMID:27881437; IBA

GO term: protein kinase CK2 complex
A protein complex that possesses protein serine/threonine kinase activity, and contains two catalytic alpha subunits and two regulatory beta subunits. Protein kinase CK2 complexes are found in nearly every subcellular compartment, and can phosphorylate many protein substrates in addition to casein.
Identifier: GO:0005956
Synonyms: casein kinase II complex
Parent terms: is a intracellular protein-containing complex; is a serine/threonine protein kinase complex
